Organism: Mus musculus
Source: DIANA-TarBase v9

Targets supported by HITS-CLIP (2):
- Pias1 (protein inhibitor of activated STAT 1)
- Slc4a1ap (solute carrier family 4 (anion exchanger), member 1, adaptor protein)

microRNA: mmu-miR-6948-3p
